Disease: cystic fibrosis-related diabetes
Species: Rattus norvegicus
Database: Rat Genome Database disease ontology annotations
Description: This disease is a distinct form of diabetes common in cystic fibrosis (CF), caused by thick mucus scarring the pancreas, leading to insulin insufficiency and resistance. Cystic fibrosis-related diabetes shares traits with Type 1 (insulin deficiency) and Type 2 (insulin resistance) but stems from CF's direct impact on pancreatic function, requiring careful monitoring and management.
Identifier: DOID:9009410
Synonyms: CFRD
Parent terms: is a diabetes mellitus
Evidence codes: ISO sequence orthology

Genes annotated directly (4):
- Hbb-b1 (hemoglobin, beta adult major chain): ISO PMID:3346774
- Cftr (CF transmembrane conductance regulator): ISO PMID:31581148
- Slc26a9 (solute carrier family 26 member 9): ISO PMID:23670970; ISO PMID:31581148
- Ins2 (insulin 2): ISO PMID:8348704
